Organism: Macaca mulatta
Source: Gene Ontology annotations
Aspect: biological process
Evidence codes: IBA biological aspect of ancestor; IEA electronic annotation

Genes annotated directly (3):
- CCNT1 (cyclin T1): involved in, IBA
- CCNK (cyclin K): involved in, IBA
- CCNT2 (cyclin T2): involved in, IBA

Genes annotated directly: involved in, IEA (8):
AFF1, ELL3, SUPT4H1, ERCC6, SCAF8, KAT7, PARP1, SUPT5H

Further genes annotated to more specific terms (18):
- BTBD18 (BTB domain containing 18)
- CDC73 (cell division cycle 73)
- CDK12 (cyclin dependent kinase 12)
- CDK13 (cyclin dependent kinase 13)
- CDK9 (cyclin dependent kinase 9)
- CTNNB1 (catenin beta 1)
- ELL (elongation factor for RNA polymerase II)
- ELL2 (elongation factor for RNA polymerase II 2)
- F6TR90
- GTF2F1 (general transcription factor IIF subunit 1)
- LDB1 (LIM domain binding 1)
- LRRC27 (leucine rich repeat containing 27)
- PPP1CA (protein phosphatase 1 catalytic subunit alpha)
- PPP1R10 (protein phosphatase 1 regulatory subunit 10)
- PWWP2A (PWWP domain containing 2A)
- TOX4 (TOX high mobility group box family member 4)
- WDR82 (WD repeat domain 82)
- ZMYND8 (zinc finger MYND-type containing 8)

GO term: positive regulation of DNA-templated transcription, elongation
Any process that activates or increases the frequency, rate or extent of transcription elongation, the extension of an RNA molecule after transcription initiation and promoter clearance by the addition of ribonucleotides catalyzed by a DNA-dependent RNA polymerase.
Identifier: GO:0032786
Synonyms: positive regulation of DNA-dependent transcription, elongation; positive regulation of transcription elongation, DNA-dependent
Parent terms: is a regulation of DNA-templated transcription elongation; is a positive regulation of DNA-templated transcription
Regulates: positively regulates DNA-templated transcription elongation
Child terms with annotated genes: positive regulation of transcription elongation by RNA polymerase II (24)
